PMC4654378 F2
Homo sapiens, Enrichr library PFOCR Pathways 2023

Study: PMC4654378
Set type: genes read from a pathway figure of a published paper
Resource: https://pfocr.wikipathways.org/

Genes (10):
- DUOX2 (dual oxidase 2)
- ICAM1 (intercellular adhesion molecule 1)
- IK (IK cytokine)
- IL22 (interleukin 22)
- IL22B
- NLRP3 (NLR family pyrin domain containing 3)
- NOD2 (nucleotide binding oligomerization domain containing 2)
- NOX1 (NADPH oxidase 1)
- NOX4 (NADPH oxidase 4)
- VCAM1 (vascular cell adhesion molecule 1)
